Organism: Danio rerio
Source: Alliance of Genome Resources disease annotations
Evidence codes: IEA electronic annotation

Associated genes (4):
- hif1aa (hypoxia inducible factor 1 subunit alpha a): implicated via orthology, IEA based on Hif1a (Mmu)
- hif1ab (hypoxia inducible factor 1 subunit alpha b): implicated via orthology, IEA based on Hif1a (Mmu)
- pfkma (phosphofructokinase, muscle a): implicated via orthology, IEA based on PFKM (Hsa), Pfkm (Mmu)
- pfkmb (phosphofructokinase, muscle b): implicated via orthology, IEA based on PFKM (Hsa), Pfkm (Mmu)

Disease: glycogen storage disease VII
A glycogen storage disease that is characterized by exercise intolerance, muscle cramping, exertional myopathy, and compensated hemolysis and that has material basis in homozygous or compound heterozygous mutation in the PFKM gene, which encodes muscle phosphofructokinase, on chromosome 12q13.
Identifier: DOID:11721
Synonyms: glycogenosis 7; Glycogen storage disease 7; glycogen storage disease type VII; GSD7; GSD VII; muscle phosphofructokinase deficiencies
Parent terms: is a autosomal recessive disease; is a glycogen storage disease; is a muscular dystrophy
